distal tip cell
Homo sapiens, Harmonizome dataset TISSUES Text-mining Tissue Protein Expression Evidence Scores

A somatic cell with several important functions within the gonad (ovary); it lies at the distal tip of the germline in the hermaphrodite. (BRENDA Tissue and Enzyme Source Ontology, BTO_0004877)

Set type: tissue
Association: protein-tissue associations from automated text-mining of biomedical literature
Measurement: association by text-mining

Genes (57):
- TUBGCP3 (tubulin gamma complex component 3)
- SH3KBP1 (SH3 domain containing kinase binding protein 1)
- COG3 (component of oligomeric golgi complex 3)
- DOCK1 (dedicator of cytokinesis 1)
- CACTIN (cactin, spliceosome C complex subunit)
- NME1-NME2 (NME1-NME2 readthrough)
- FBXO11 (F-box protein 11)
- ADAMTS20 (ADAM metallopeptidase with thrombospondin type 1 motif 20)
- NME2 (NME/NM23 nucleoside diphosphate kinase 2)
- NBR1 (NBR1 autophagy cargo receptor)
- CRK (CRK proto-oncogene, adaptor protein)
- CREB3L3 (cAMP responsive element binding protein 3 like 3)
- SMARCA1 (SNF2 related chromatin remodeling ATPase 1)
- CHPF (chondroitin polymerizing factor)
- FERMT2 (FERM domain containing kindlin 2)
- BANF1 (barrier to autointegration nuclear assembly factor 1)
- MAP4K4 (mitogen-activated protein kinase kinase kinase kinase 4)
- TLN1 (talin 1)
- CXCL9 (C-X-C motif chemokine ligand 9)
- AKT1 (AKT serine/threonine kinase 1)
- ARID1A (AT-rich interaction domain 1A)
- THBS4 (thrombospondin 4)
- HNF4A (hepatocyte nuclear factor 4 alpha)
- ABL1 (ABL proto-oncogene 1, non-receptor tyrosine kinase)
- ENTPD5 (ectonucleoside triphosphate diphosphohydrolase 5)
- SRCIN1 (SRC kinase signaling inhibitor 1)
- CPEB1 (cytoplasmic polyadenylation element binding protein 1)
- SEPTIN5 (septin 5)
- TOB1 (transducer of ERBB2, 1)
- RACK1 (receptor for activated C kinase 1)
- MYH9 (myosin heavy chain 9)
- GOLPH3 (golgi phosphoprotein 3)
- ETV4 (ETS variant transcription factor 4)
- CHKA (choline kinase alpha)
- SFTPC (surfactant protein C)
- SMARCA4 (SWI/SNF related BAF chromatin remodeling complex subunit ATPase 4)
- SMARCA2 (SWI/SNF related BAF chromatin remodeling complex subunit ATPase 2)
- CD47 (CD47 molecule)
- NOTCH1 (notch receptor 1)
- PRKN (parkin RBR E3 ubiquitin protein ligase)
- ILK (integrin linked kinase)
- HAND2 (heart and neural crest derivatives expressed 2)
- FGF10 (fibroblast growth factor 10)
- SRF (serum response factor)
- FOXP2 (forkhead box P2)
- DAG1 (dystroglycan 1)
- MECOM (MDS1 and EVI1 complex locus)
- CBL (Cbl proto-oncogene)
- KLF10 (KLF transcription factor 10)
- MSH6 (mutS homolog 6)
- PIGA (phosphatidylinositol glycan anchor biosynthesis class A)
- PAX6 (paired box 6)
- FST (follistatin)
- CDKN1B (cyclin dependent kinase inhibitor 1B)
- TGFB1 (transforming growth factor beta 1)
- CD44 (CD44 molecule (IN blood group))
- EIF2AK3 (eukaryotic translation initiation factor 2 alpha kinase 3)
